Relations of Homo sapiens TRAM2 in curated interaction databases, through Pathway Commons

TRAM2 interacts with ELAVL1 (BioGRID) [PMID 19322201]; GTF2B (HPRD) [PMID 14612417]; GTF2F2 (HPRD) [PMID 14612417]; HNF4A (BIND) [PMID 14988562]; MANSC1 (IntAct/BioGRID) [PMID 28514442, 33961781]; POLR2A (HPRD) [PMID 14612417]; SEC61B (BioGRID) [PMID 32788342]; TBP (HPRD) [PMID 14612417]; VIRMA (BioGRID) [PMID 29507755]; YTHDC1 (BioGRID) [PMID 34048709]; ZRANB1 (BioGRID) [PMID 35944360].